Organism: Bos taurus
Source: Gene Ontology annotations
Aspect: biological process
Evidence codes: IEA electronic annotation; ISS sequence or structural similarity

Genes annotated directly (1):
- TMED10 (transmembrane p24 trafficking protein 10): involved in, ISS; IEA

Further genes annotated to more specific terms (3):
ARFGAP2, ARFGAP3, TMED9

GO term: COPI-coated vesicle budding
The evagination of a Golgi membrane, resulting in formation of a COPI-coated vesicle.
Identifier: GO:0035964
Synonyms: COPI vesicle budding
Parent terms: is a vesicle budding from membrane; part of Golgi vesicle transport
Child terms with annotated genes: COPI coating of Golgi vesicle (3)
